Organism: Saccharomyces cerevisiae S288C
Source: Alliance of Genome Resources disease annotations
Evidence codes: IEA electronic annotation; ISS sequence or structural similarity

Associated genes (1):
- TUB2 (beta-tubulin): implicated, ISS based on TUBB3 (Hsa) PMID:25860149 | implicated via orthology, IEA based on Tubb3 (Mmu)

Disease: congenital fibrosis of the extraocular muscles
An ocular motility disease that is characterized by the inability to move the eyes in certain directions, droopy eyelids and eyes that are fixed in an abnormal position.
Identifier: DOID:0080143
Synonyms: CFEOM; congenital external ophthalmoplegia; congenital fibrosis of extraocular muscles; congenital fibrosis syndrome; congenital ophthalmoplegia; general fibrosis syndrome
Parent terms: is a physical disorder; is a ocular motility disease; is a ophthalmoplegia; is a Fibrosis
Child terms with annotated genes: congenital fibrosis of the extraocular muscles 3A (1)
